Organism: Homo sapiens
Source: Harmonizome dataset GO Biological Process Annotations 2015
Set type: biological process

Genes (7):
CYP4F11, PARK7, CBR3, OXCT1, CYP4F2, KYNU, KYAT1

Set: ketone catabolic process
The chemical reactions and pathways resulting in the breakdown of ketones, a class of organic compounds that contain the carbonyl group, CO, and in which the carbonyl group is bonded only to carbon atoms. The general formula for a ketone is RCOR, where R and R are alkyl or aryl groups. (Gene Ontology, GO_0042182)
Link: http://amigo.geneontology.org/amigo/term/GO:0042182
